# pharyngeal system development

Organism: Bos taurus
Source: Gene Ontology annotations
Aspect: biological process
Evidence codes: IEA electronic annotation; ISS sequence or structural similarity

The process whose specific outcome is the progression of the pharyngeal system over time, from its formation to the mature structure. The pharyngeal system is a transient embryonic complex that is specific to vertebrates. It comprises the pharyngeal arches, bulges of tissues of mesoderm and neural crest derivation through which pass nerves and pharyngeal arch arteries. The arches are separated internally by pharyngeal pouches, evaginations of foregut endoderm, and externally by pharyngeal clefts, invaginations of surface ectoderm. The development of the system ends when the structure it contributes to are forming: the thymus, thyroid, parathyroids, maxilla, mandible, aortic arch, cardiac outflow tract, external and middle ear.

Genes annotated directly (1):
- GATA3 (GATA binding protein 3): involved in, ISS

Genes annotated directly: involved in, IEA (10):
BMP7, FOXI3, HOXA2, NKX3-1, PLXNA2, PTCH1, RIPPLY3, SIX1, SIX4, TBX2

Further genes annotated to more specific terms (6):
- BMP4 (bone morphogenetic protein 4)
- BMPR2 (bone morphogenetic protein receptor type 2)
- EDN1 (endothelin 1)
- EDNRA (endothelin receptor type A)
- HES1 (hes family bHLH transcription factor 1)
- NOG (noggin)

Identifier: GO:0060037
Parent terms: is a system development; is a animal gross anatomical part developmental process; part of chordate embryonic development
Child terms with annotated genes: pharyngeal arch artery morphogenesis (6)
